Organism: Dictyostelium discoideum
Source: Gene Ontology annotations
Aspect: cellular component
Evidence codes: IBA biological aspect of ancestor; IDA direct assay; IEA electronic annotation

Genes annotated directly (8):
- exoc1: part of, IEA; IBA
- exoc2: part of, IEA; IBA
- exoc3: part of, IDA PMID:22323285; IEA; IBA
- exoc4: part of, IDA PMID:22323285; IEA; IBA
- exoc5: part of, IDA PMID:22323285; IBA
- exoc6: part of, IDA PMID:22323285; IBA
- exoc7: part of, IDA PMID:22323285; IEA; IBA
- exoc8: part of, IEA; IBA

GO term: exocyst
A vesicle tethering complex peripherally associated with the plasma membrane that determines where vesicles dock and fuse. At least eight complex components are conserved between yeast and mammals.
Identifier: GO:0000145
Synonyms: exocyst complex; Sec6/8 complex
Parent terms: is a vesicle tethering complex; part of cell cortex
